# Uncharacterized-4 iModulon

Organism: Pseudomonas aeruginosa PAO1
Source: iModulonDB, dataset precise411
Method: independent component analysis of an RNA expression compendium
Expression variance explained: 0.39%

Member genes:
- PA2166: hypothetical protein [Function unknown]
- PA2747: hypothetical protein [Function unknown]
- PA3369: hypothetical protein
- PA3370: hypothetical protein
- PA3371: hypothetical protein
- PA4738: hypothetical protein [Function unknown]
- PA4739: hypothetical protein [Function unknown]
- PA5481: hypothetical protein [Function unknown]
- PA5482: hypothetical protein

Category: Uncharacterized
